Organism: Homo sapiens
Source: Harmonizome dataset DISEASES Text-mining Gene-Disease Association Evidence Scores
Set type: disease
Association: gene-disease associations from automated text-mining of biomedical literature
Measurement: association by text-mining

Genes (7):
MLH1, PMS2, NKX2-1, MMP7, MSH6, MSH2, KRAS

Gene list: endocervical carcinoma
